PD084611
Homo sapiens, Probes & Drugs

Targets (5):
- MMP9 (matrix metallopeptidase 9): biochemical pActivity 5.97
- MMP14 (matrix metallopeptidase 14): biochemical pActivity 5.31
- MMP2 (matrix metallopeptidase 2): biochemical pActivity 6.26
- ADAM17 (ADAM metallopeptidase domain 17): biochemical pActivity 8.74
- MMP1 (matrix metallopeptidase 1): biochemical pActivity 5.26
